Organism: Homo sapiens
Source: Rat Genome Database disease ontology annotations
Evidence codes: IAGP association of genotype and phenotype

Genes annotated directly (1):
- RNF170 (ring finger protein 170): IAGP from ClinVar; IAGP from OMIM; IAGP from ClinVar PMID:25741868

Disease: hereditary spastic paraplegia 85
A hereditary spastic paraplegia characterized by onset of motor symptoms (e.g. spasticity and hyperreflexia of the lower limbs) in the first few years of life that has material basis in homozygous or compound heterozygous mutation in the RNF170 gene on chromosome 8p11.21.
Identifier: DOID:0112345
Synonyms: spastic paraplegia 85 autosomal recessive; SPG85
Parent terms: is a autosomal recessive disease; is a hereditary spastic paraplegia
